# StemCell_Huang08_120genes

Organism: Homo sapiens
Source: GeneSigDB
Tissue: Stem Cell
Study organism: Human
Platform: affy_U133Plus2
Source paper: PMID 18308945, Table41

Table 4. Genes highly expressed in all 3 somatic stem cells; One hundred eighty-three probe sets were commonly expressed in all three somatic stem cells  indicating their critical roles in stem cell properties

Genes (115):
- AC004381.6
- AC013461.1
- AC139494.2
- ACY1 (aminoacylase 1)
- ADGRA3 (adhesion G protein-coupled receptor A3)
- AHI1 (Abelson helper integration site 1)
- AIG1 (androgen induced 1)
- ALDH18A1 (aldehyde dehydrogenase 18 family member A1)
- ANGPT1 (angiopoietin 1)
- ANKRD10 (ankyrin repeat domain 10)
- ATP2C1 (ATPase secretory pathway Ca2+ transporting 1)
- B3GALNT1 (beta-1,3-N-acetylgalactosaminyltransferase 1 (Globoside blood group))
- BAALC (BAALC binder of MAP3K1 and KLF4)
- BBX (BBX high mobility group box domain containing)
- BEX1 (brain expressed X-linked 1)
- BIVM (basic, immunoglobulin-like variable motif containing)
- CCDC34 (coiled-coil domain containing 34)
- CD200 (CD200 molecule)
- CEP70 (centrosomal protein 70)
- CHCHD3 (coiled-coil-helix-coiled-coil-helix domain containing 3)
- CHD9 (chromodomain helicase DNA binding protein 9)
- CLGN (calmegin)
- CMTM4 (CKLF like MARVEL transmembrane domain containing 4)
- CRISPLD1 (cysteine rich secretory protein LCCL domain containing 1)
- CUTA (cutA divalent cation tolerance homolog)
- CXXC5 (CXXC finger protein 5)
- DHFR (dihydrofolate reductase)
- DPY19L3 (dpy-19 like C-mannosyltransferase 3)
- DRC8 (dynein regulatory complex subunit 8)
- DSCC1 (DNA replication and sister chromatid cohesion 1)
- DUT (deoxyuridine triphosphatase)
- DVL3 (dishevelled segment polarity protein 3)
- EHBP1 (EH domain binding protein 1)
- EIF4E (eukaryotic translation initiation factor 4E)
- ELN (elastin)
- EPDR1 (ependymin related 1)
- EPM2AIP1 (EPM2A interacting protein 1)
- FZD7 (frizzled class receptor 7)
- GOLGB1 (golgin B1)
- GOPC (golgi associated PDZ and coiled-coil motif containing)
- GPAM (glycerol-3-phosphate acyltransferase, mitochondrial)
- GSTA4 (glutathione S-transferase alpha 4)
- GSTM1 (glutathione S-transferase mu 1)
- HELLS (helicase, lymphoid specific)
- HSPD1 (heat shock protein family D (Hsp60) member 1)
- IFT81 (intraflagellar transport 81)
- KDM5B (lysine demethylase 5B)
- LAPTM4B (lysosomal protein transmembrane 4 beta)
- LGALS3BP (galectin 3 binding protein)
- LRP6 (LDL receptor related protein 6)
- MAGED4 (MAGE family member D4)
- MBOAT2 (membrane bound glycerophospholipid O-acyltransferase 2)
- MEIS1 (Meis homeobox 1)
- MEST (mesoderm specific transcript)
- MICU3 (mitochondrial calcium uptake 3)
- MMUT (methylmalonyl-CoA mutase)
- MNS1 (meiosis specific nuclear structural 1)
- NAP1L3 (nucleosome assembly protein 1 like 3)
- NAP1L5 (nucleosome assembly protein 1 like 5)
- NDN (necdin, MAGE family member)
- NEK1 (NIMA related kinase 1)
- NENF (neudesin neurotrophic factor)
- NRIP1 (nuclear receptor interacting protein 1)
- NSD2 (nuclear receptor binding SET domain protein 2)
- NUCKS1 (nuclear casein kinase and cyclin dependent kinase substrate 1)
- OBSL1 (obscurin like cytoskeletal adaptor 1)
- PAICS (phosphoribosylaminoimidazole carboxylase and phosphoribosylaminoimidazolesuccinocarboxamide synthase)
- PAPSS1 (3'-phosphoadenosine 5'-phosphosulfate synthase 1)
- PBX1 (PBX homeobox 1)
- PDE1A (phosphodiesterase 1A)
- PHGDH (phosphoglycerate dehydrogenase)
- PHYH (phytanoyl-CoA 2-hydroxylase)
- PIGF (phosphatidylinositol glycan anchor biosynthesis class F)
- PKD2 (polycystin 2, transient receptor potential cation channel)
- PKP4 (plakophilin 4)
- PLEKHA5 (pleckstrin homology domain containing A5)
- PNN (pinin, desmosome associated protein)
- PPIL4 (peptidylprolyl isomerase like 4)
- PRDM16 (PR/SET domain 16)
- PTPN11 (protein tyrosine phosphatase non-receptor type 11)
- RBBP8 (RB binding protein 8, endonuclease)
- RBPJ (recombination signal binding protein for immunoglobulin kappa J region)
- RHOBTB3 (Rho related BTB domain containing 3)
- ROBO1 (roundabout guidance receptor 1)
- RTL6 (retrotransposon Gag like 6)
- RXYLT1 (ribitol xylosyltransferase 1)
- SEH1L (SEH1 like nucleoporin)
- SELENOP (selenoprotein P)
- SERPING1 (serpin family G member 1)
- SLC2A10 (solute carrier family 2 member 10)
- SMAD5 (SMAD family member 5)
- SPAG9 (sperm associated antigen 9)
- SV2A (synaptic vesicle glycoprotein 2A)
- TBL1XR1 (TBL1X/Y related 1)
- TIMP3 (TIMP metallopeptidase inhibitor 3)
- TMEM9 (transmembrane protein 9)
- TP53BP1 (tumor protein p53 binding protein 1)
- TPR (translocated promoter region, nuclear basket protein)
- TRO (trophinin)
- TSC22D1 (TSC22 domain family member 1)
- TSLIG3A (tRNA splicing ligase complex subunit 3A)
- TSPYL5 (TSPY like 5)
- UTP20 (UTP20 small subunit processome component)
- ZMIZ1 (zinc finger MIZ-type containing 1)
- ZMYM4 (zinc finger MYM-type containing 4)
- ZNF135 (zinc finger protein 135)
- ZNF280C (zinc finger protein 280C)
- ZNF326 (zinc finger protein 326)
- ZNF334 (zinc finger protein 334)
- ZNF410 (zinc finger protein 410)
- ZNF605 (zinc finger protein 605)
- ZNF667 (zinc finger protein 667)
- ZNF70 (zinc finger protein 70)
- ZNF788P (zinc finger family member 788, pseudogene)
- ZNF85 (zinc finger protein 85)
